Pathway: NGF
Species: Homo sapiens
Database: INOH, ConsensusPathDB

Genes (21):
ARAF, BRAF, ELK1, GRB2, HRAS, KRAS, MAP2K1, MAP2K2, MAPK1, MAPK3, NGF, NRAS, NTRK1, PLCG1, PRKCD, RAF1, SHC1, SHC2, SHC3, SOS1, SOS2
